H2AFZ osteoblast hg19
Homo sapiens, Enrichr library ENCODE Histone Modifications 2015

Set type: genes marked by a histone modification in a cell type, from ChIP-seq
Resource: http://genome.ucsc.edu/ENCODE/downloads.html

Genes (2000):
AAR2, AARS2, ABCA6, ABCG2, ABCG4, ABHD1, ABHD11, ABHD14A, ABHD14A-ACY1, ABHD17B, ABHD2, ABTB1, ABTB2, ACAD10, ACAD11, ACADS, ACADSB, ACAP2, ACBD3, ACBD4, ACOT8, ACP2, ACTC1, ACTL6A, ACTR2,
ACY3, ADAM17, ADAM32, ADAM5, ADAMTS14, ADAT3, ADCY6, ADGB, ADGRG7, ADGRV1, ADK, ADNP2, ADPRS, AFG2A, AFG3L1P, AFG3L2, AGFG2, AGO3, AGPS, AGR3, AIDA, AIFM1, AIM2, AIP, AKAP7,
AKR1B1, AKR7A2, ALDH6A1, ALG1, ALG8, ALG9, ALKBH4, ALS2, AMACR, AMER1, AMER2, AMIGO1, AMPD2, AMZ2P1, ANAPC1, ANAPC10, ANGEL1, ANGPTL1, ANKRD17, ANKRD18B, ANKRD22, ANKRD31, ANKRD54, ANKRD55, ANKZF1,
ANO3, ANO5, AP1AR, AP1M1, AP2B1, AP5B1, AP5S1, APBA1, APEH, APOO, AQR, ARB2A, ARFGAP2, ARFGEF1, ARFGEF2, ARFIP2, ARHGAP17, ARHGAP22, ARHGAP23, ARHGAP24, ARHGAP25, ARHGAP42, ARHGEF11, ARHGEF18, ARHGEF28,
ARIH2, ARL13B, ARL15, ARL4D, ARL8B, ARMC2, ARMC6, ARMC7, ARMC9, ARMCX4, ARMH4, ARPC1A, ARRDC4, ART5, ARTN, ASB2, ASB3, ASB6, ASB8, ASF1A, ASH2L, ATG13, ATG2A, ATG2B, ATG5,
ATL1, ATM, ATOX1, ATP2C1, ATP5F1E, ATP5MG, ATP5MK, ATP5PB, ATP6AP1, ATP6V0B, ATP6V1D, ATP6V1E1, ATPAF1, ATR, AURKA, AZIN1, B2M, B3GNT9, B9D1, B9D2, BABAM1, BAG5, BAGE, BAGE2, BAGE3,
BAGE4, BAGE5, BBC3, BBLN, BBS1, BBS12, BBS4, BBS9, BCAS3, BCCIP, BCKDK, BCL2A1, BCL2L13, BCO1, BCRP2, BDNF-AS, BECN1, BEX1, BEX2, BEX3, BICC1, BICRAL, BIRC3, BKGD, BLVRB,
BLZF1, BMAL1, BMAL2, BMF, BMX, BNIP2, BORCS8, BORCS8-MEF2B, BPNT1, BRAF, BRINP1, BTBD10, BTBD9, BTN2A1, BUD13, C11orf24, C11ORF48, C11orf52, C11orf58, C11orf71, C11orf91, C12orf42, C14orf132, C15orf40, C17orf107,
C19orf12, C19orf38, C1orf115, C1orf220, C1orf87, C1R, C21orf91, C2orf68, C3orf62, C4orf36, C5AR1, C6orf89, C9orf43, CA5B, CABIN1, CACHD1, CADM2, CAGE1, CAMK1, CAMK2D, CAMK4, CAMKMT, CAMTA2, CAPG, CAPN10,
CARD10, CARD8-AS1, CARMIL1, CARMIL3, CASC2, CASP4, CAT, CATSPERT, CAVIN3, CBL, CBLL1, CBY1, CC2D2A, CCDC102A, CCDC121, CCDC122, CCDC134, CCDC144CP, CCDC159, CCDC167, CCDC169, CCDC169-SOHLH2, CCDC174, CCDC181, CCDC184,
CCDC24, CCDC28A, CCDC28B, CCDC66, CCDC77, CCDC81, CCDC83, CCDC85B, CCDC87, CCDC93, CCL3, CCN4, CCNB1IP1, CCNG2, CCNL1, CCNT1, CCR1, CCSAP, CCT4, CCT6A, CCT6B, CD200R1, CD300C, CD302, CD4,
CD46, CD58, CDC25B, CDC26, CDC42SE2, CDC50A, CDC73, CDCA5, CDCP2, CDH2, CDH9, CDHR4, CDK11A, CDK12, CDK2, CDK5RAP1, CDKAL1, CDKL5, CDR2, CDYL2, CECR7, CENPH, CENPM, CEP192, CEP290,
CEP44, CEP57, CEP83, CEP89, CFAP144, CFAP210, CFAP221, CFAP276, CFAP298, CFAP300, CFAP43, CFAP57, CFAP70, CFL2, CHAC2, CHCHD3, CHCHD6, CHD8, CHERP, CHMP4C, CHMP6, CHN1, CHPF2, CHPT1, CHST7,
CHUK, CIAO1, CIAO3, CIB3, CIDEB, CIMAP1C, CIMAP3, CIRSR, CISD2, CITED4, CLCN4, CLDN11, CLDN12, CLEC14A, CLIP1, CLIP3, CLK1, CLLU1, CLOCK, CLSTN1, CLTA, CLTB, CLU, CMSS1, CMTM8,
CNBP, CNN2, CNOT10, CNOT11, CNOT4, CNOT8, CNTNAP4, COA4, COBLL1, COG2, COL19A1, COL6A4P2, COMMD4, COMMD6, COPS7B, CORO1B, COX10, COX16, COX19, COX6A1, COX7A1, COX7A2, CP, CPLANE2, CPSF1,
CPSF2, CPSF7, CREB3L4, CREBL2, CREBZF, CREG1, CRELD2, CRIP3, CRKL, CRLS1, CRYBB2P1, CRYBG1, CSKMT, CST6, CSTA, CSTF1, CTDNEP1, CTDSPL2, CTF1, CTNNA3, CTNNBL1, CTNND1, CTSL, CTU1, CTXN2,
CUL2, CUL9, CWC25, CWF19L1, CWF19L2, CXCL3, CXXC1P1, CYB561D2, CYB5D1, CYB5R2, CYFIP1, CYP4V2, CYRIB, DAB2IP, DACH1, DAND5, DAO, DAZAP2, DBI, DCAF11, DCTD, DCTN1, DCTN3, DCTN5, DDIT4L,
DDOST, DDR2, DDX24, DDX41, DDX46, DDX52, DDX55, DDX60, DEDD, DESI1, DGCR6, DGKE, DHODH, DHRS1, DHRS12, DHRS4, DHX34, DIAPH3, DICER1, DIDO1, DIP2A, DIS3, DLG5, DLGAP1-AS1, DLK2,
DMWD, DNAAF9, DNAH10, DNAH11, DNAH6, DNAH7, DNAI3, DNAJC11, DNAJC17, DNAJC22, DNAJC30, DNAJC8, DOCK8, DOLPP1, DOP1B, DPH3, DPY19L2, DPY19L2P2, DPY19L4, DPY30, DRAM2, DRP2, DSC3, DSEL, DSG3,
DSTYK, DTX3L, DUSP12, DUSP22, DUSP3, DXO, DYNC2I2, DYNLRB1, DYNLRB2, DYNLT5, E2F4, EAPP, EARS2, EBLN3P, ECM1, ECT2L, EDA, EDEM2, EDEM3, EDRF1, EEF1AKMT2, EEF1B2, EEIG2, EFCAB10, EFCAB12,
EFCAB6, EHD3, EID1, EIF2A, EIF2AK3, EIF2B1, EIF2B2, EIF3A, EIF3J, EIF3L, EIF5A, EIF6, ELAC2, ELAPOR1, ELL3, ELMOD1, ELMOD2, ELMOD3, ELOF1, ELOVL3, EMC7, EME1, EML5, EMSY, ENDOD1,
ENO4, ENPP1, ENPP2, ENSA, ENTPD4, EPB41L5, EPC2, EPCIP, EPM2A, EPS8, ERBB2, ERG28, ERGIC2, ERGIC3, ERICH6, ERICH6B, ERLIN2, ERN2, ERV3-1, ESR2, ETFBKMT, ETV5, EXOC4, EXOSC6, EXOSC7,
F2RL3, FAABTP, FABP5, FADS2, FAM114A1, FAM124B, FAM131B, FAM13A, FAM149B1, FAM151B, FAM161A, FAM167B, FAM169A, FAM186A, FAM43A, FAM76A, FAM81A, FAN1, FASTKD3, FAU, FAXC, FBF1, FBXL13, FBXL18, FBXL22,
FBXO22, FBXO3, FBXO4, FBXO7, FCF1, FCHSD1, FER1L5, FGD2, FGF14-IT1, FIBCD1, FIGNL1, FILIP1, FIP1L1, FKBP2, FKTN, FLAD1, FLCN, FLJ37035, FLOT2, FLT3, FLVCR1-DT, FLVCR2, FMO2, FNIP1, FOLR1,
FOXA1, FOXD3, FOXP1, FOXRED2, FPR3, FREM2, FRG1, FRG1BP, FRMD8, G6PD, GAA, GAB1, GABARAPL2, GALK2, GAN, GAPVD1, GARIN2, GASK1B, GATC, GATD3, GBA2, GCA, GCC2, GCNT3, GDAP2,
GEMIN4, GEMIN8, GET1, GFOD2, GFOD3P, GFRA2, GGPS1, GHR, GINS3, GM2A, GMFB, GMFG, GNPTAB, GNS, GOLIM4, GOSR2, GPAA1, GPALPP1, GPAT4, GPATCH11, GPATCH3, GPD2, GPR22, GPRASP3, GRAMD1B,
GRB2, GRIPAP1, GSDMD, GSPT2, GSTM2, GSTM4, GTF2H3, GTF3C1, GTF3C5, GUCY2EP, GUSB, GUSBP5, GXYLT1, GYS1, H2BC18, H4C3, H4C8, HACD3, HACD4, HACE1, HACL1, HAPLN3, HARS1, HARS2, HAUS5,
HCN3, HDAC10, HDAC5, HDAC9, HDHD2, HEATR5A, HEPACAM, HERC1, HERC5, HERPUD1, HEXA, HEXA-AS1, HIGD2A, HIGD2B, HINFP, HIPK1, HIPK3, HMBOX1, HMGA1P7, HMGCL, HMHB1, HNRNPA1L2, HNRNPM, HOMEZ, HOXD1,
HOXD10, HPDL, HPS5, HS1BP3, HSBP1, HSPA14, HSPA6, HTATSF1, HTR1E, HTRA3, HYCC1, HYCC2, HYMAI, IAH1, IDH3A, IDH3G, IFFO1, IFFO2, IFI27L1, IFITM2, IFITM3, IFNA22P, IFT54, IGF1R, IGSF8,
IHO1, IKBKB, IL12RB1, IL12RB2, IL6ST, ILKAP, IMPDH1, INAVA, INCENP, ING4, INKA2, INPP4B, INPP5J, INTS3, INTS5, INTU, IP6K1, IPO13, IQCH, IQGAP2, IREB2, IRF1, IRF6, IRS2, ISG15,
ITGB1BP1, ITM2C, JAGN1, JAK2, JAZF1, JMJD8, JPH1, JPH2, JRKL, KAT5, KAT6B, KCNE3, KCNG1, KCNK15, KCNK6, KCNQ5, KCNS1, KCNS3, KCTD10, KCTD11, KCTD19, KCTD5, KDM4D, KGD4, KIAA0319,
KIAA0408, KIAA1191, KIAA1671, KIF3C, KIFAP3, KIRREL2, KIZ, KLHL2, KLHL22, KLHL32, KLHL5, KMT2A, KRABD4, KRCC1, KRT8, KXD1, L2HGDH, LAIR1, LAMB2, LAMTOR4, LAPTM4A, LARS1, LAX1, LDHC, LDHD,
LDOC1, LEPROTL1, LETMD1, LGALS12, LHFPL1, LIN9, LINC00102, LINC00336, LINC01816, LINC02875, LINS1, LIPT2, LLPH, LMAN2L, LMBRD2, LOC100128398, LOC100128822, LOC100130522, LOC100131289, LOC100131347, LOC100132352, LOC100132707, LOC100287015, LOC100287616, LOC100287722,
LOC100289495, LOC100289509, LOC100505478, LOC100505622, LOC100505702, LOC100505715, LOC100506207, LOC100506368, LOC100506385, LOC100506409, LOC100506540, LOC100506994, LOC100507055, LOC100507064, LOC100507127, LOC100507250, LOC100507266, LOC100507564, LOC100507589, LOC100628307, LOC100631378, LOC144486, LOC147804, LOC148413, LOC152217,
LOC154872, LOC257358, LOC257396, LOC283481, LOC283683, LOC283922, LOC284648, LOC285965, LOC286002, LOC375190, LOC387895, LOC388796, LOC400657, LOC400752, LOC401588, LOC442497, LOC494558, LOC641298, LOC643037, LOC643770, LOC643923, LOC645431, LOC646762, LOC646851, LOC648987,
LOC728024, LOC728558, LOC728752, LOC728819, LOC729013, LOC729156, LOC729234, LOC729506, LONP1, LONRF3, LPAR4, LPCAT3, LRFN2, LRIG2, LRP6, LRPAP1, LRR1, LRRC1, LRRC23, LRRC28, LRRC32, LRRC34, LRRC36, LRRC46, LRRC58,
LRRC75B, LRRC8B, LRRIQ3, LRRTM2, LRTM3, LSM3, LTBP2, LTN1, LUC7L3, LY6E, LY6S-AS1, LYPD6, LYPD6B, LYSET, LYVE1, MAB21L3, MAD2L1BP, MAEA, MAF, MAGEE1, MAGEH1, MAGOH, MALT1, MAML2, MAN1B1,
MAN2B2, MAN2C1, MAP3K13, MAP6, MAP7D1, MAPDA, MAPK8IP3, MARCHF4, MARCHF5, MARCHF6, MARK1, MARK3, MARS1, MARS2, MBD5, MBIP, MBTPS1, MBTPS2, MC4R, MCAT, MCCC2, MCEE, MCHR2, MCMBP, MCMDC2,
MDH2, MDK, MDM2, MDM4, MEAF6, MED16, MED8, MEGF8, MEOX1, MEPE, MERTK, MET, METAP1, METTL14, METTL21A, METTL27, METTL2A, METTL9, MEX3B, MFAP1, MFAP5, MFNG, MFSD12, MIB2, MICOS10,
MICOS10-NBL1, MICU3, MIGA1, MIGA2, MIMS1, MIPOL1, MIR1260B, MIR1827, MIR193B, MIR2110, MIR3165, MIR3197, MIR320A, MIR3928, MIR3936HG, MIR423, MIR425, MIR4479, MIR4651, MIR4733, MIR4754, MIR554, MIR632, MIR646HG, MITF,
MIXL1, MLEC, MLF1, MLKL, MLLT10P1, MLX, MMACHC, MMADHC, MMP19, MMP3, MNT, MOAP1, MOB1A, MOB3C, MORF4L2, MORN2, MPHOSPH10, MPHOSPH6, MPP3, MPPE1, MPST, MPZL3, MRFAP1L1, MRGPRE, MROCKI,
MRPL14, MRPL16, MRPL24, MRPL27, MRPL3, MRPL33, MRPL37, MRPL49, MRPL58, MRPS10, MRPS14, MRPS18A, MRPS27, MRPS31, MRPS7, MRPS9, MRTFA, MSANTD4, MSH2, MSL3B, MT1E, MT1L, MTA2, MTCH2, MTF1,
MTG2, MTHFS, MTIF2, MTMR9, MTR, MTRF1, MTRR, MTX2, MVK, MYCT1, MYL4, MYL6B, MYNN, MYO1D, MYO5A, MYO6, MYOM2, MYPN, MZT2A, NAA15, NAA38, NAA40, NACA, NAE1, NAPEPLD,
NAPG, NARS1, NARS2, NAT10, NCAPH2, NCBP2, NCKAP1L, NCOA7, NCR1, NCSTN, NDRG1, NDST4, NDUFA10, NDUFA13, NDUFA3, NDUFA6, NDUFAF5, NDUFAF6, NDUFAF8, NDUFB3, NDUFB5, NDUFC2, NDUFC2-KCTD14, NDUFS1, NDUFS5,
NEK11, NEK6, NELFA, NEURL3, NFRKB, NIBAN2, NIPA1, NIPAL1, NIPAL3, NIPSNAP3B, NKAPL, NKTR, NKX3-2, NMB, NME1, NME1-NME2, NME7, NOB1, NOD1, NOL10, NOL12, NOP10, NOP56, NOP9, NPC2,
NPHP4, NR4A3, NRIP2, NRM, NSDHL, NSMCE1, NT5C2, NTHL1, NTS, NUAK1, NUDC, NUDCD3, NUDT16, NUDT21, NUDT22, NUDT6, NUGGC, NUMBL, NUP160, NUP188, NUP214, NUP58, NUTF2, NXF3, NXT1,
NYX, OAS3, ODF2L, OLA1, OLAH, ONECUT1, OPA3, OPN4, OR13C3, OR5E1P, OSTC, OSTM1, OTUD6B, OTULIN, P2RY1, P3H2, PABIR2, PACS2, PACSIN3, PAGR1, PALB2, PANK2, PAPOLA, PAPSS1, PARK7,
PARP10, PARS2, PCDHA3, PCDHB14, PCDHB7, PCDHB9, PCDHGA3, PCDHGB1, PCDHGB6, PCDHGC5, PCED1A, PCK2, PCOLCE, PCSK4, PCYOX1, PCYT1A, PDAP1, PDCD2, PDCD6IP, PDP2, PDPR, PDSS1, PDZD9, PDZK1IP1, PECR,
PET117, PEX11A, PEX7, PFDN2, PFDN5, PFKFB2, PFKFB3, PGAP1, PGM2, PGPEP1, PHETA1, PHF14, PHKA1, PHOSPHO2, PHOSPHO2-KLHL23, PICK1, PIGN, PIGT, PIGV, PIH1D2, PIK3R2, PILRB, PISD, PJA1, PKHD1L1,
PKMYT1, PKN2, PKP1, PLA2G12A, PLAC8, PLAGL2, PLCD3, PLCD4, PLCE1, PLCG1, PLCXD3, PLEK2, PLOD1, PLS1, PLSCR4, PLXDC2, PLXNB3, PMM2, PMPCB, PNKD, PNPT1, PODNL1, POLD2, POLE3, POLR1C,
POLR1H, POLR3A, POLR3D, POLR3E, POLR3K, PON1, PON2, POP1, POP4, PPARGC1A, PPCDC, PPCS, PPIH, PPIL2, PPP1R35, PPP1R36, PPP2CA, PPP2CB, PPP5C, PRDX2, PREB, PRECSIT, PRELID2, PRH1-PRR4, PRKAA1,
PRKAA2, PRKAB1, PRKACB, PRKCH, PRKCSH, PRKN, PRKRIP1, PRMT7, PRORP, PRORSD1P, PROSER1, PRPF31, PRPF38B, PRPF8, PRPSAP2, PRR13, PRR14, PRRC2C, PRSS35, PRTFDC1, PRTG, PSAT1, PSKH1, PSMA6, PSMB4,
PSMB5, PSMC1, PSMC5, PSMC6, PSMD1, PSMD14, PSMD5, PSMD6, PSMD9, PSPH, PTCH1, PTCH2, PTDSS1, PTER, PTGES3, PTH2R, PTPN18, PTPN23, PTPRD, PUM1, PUM3, PUS7L, PUSL1, PXMP4, PYCR2,
PYGO2, QARS, QRSL1, RAB14, RAB18, RAB22A, RAB28, RAB2A, RAB2B, RAB33B, RAB42, RAB5A, RAB5C, RAB8B, RABGGTA, RABL2A, RAC2, RACGAP1, RAD21-AS1, RAD23B, RAD9A, RALGAPA2, RAN, RANBP10, RANBP6,
RANGAP1, RAPGEF2, RAPGEF6, RARS2, RASGRP3, RASSF3, RASSF7, RBBP7, RBBP9, RBCK1, RBFA, RBM14, RBM14-RBM4, RBM23, RBM28, RBM3, RBM33, RBM34, RBM41, RBM45, RBM4B, RBMX2, RCAN3, RCAN3AS, RDM1,
RELL1, RERG, RETREG3, RETSAT, REXO4, RFC1, RFC2, RFC5, RFPL2, RFPL3, RFX5, RGN, RGP1, RGS13, RGS14, RGS16, RGS22, RGS7, RGS9BP, RHBDD2, RHOD, RHOV, RIPK3, RIT2, RLBP1,
RLF, RMC1, RMND5B, RMRP, RNASEH1, RNASEH2A, RND1, RNF10, RNF114, RNF121, RNF123, RNF139, RNF185, RNF214, RNF216, RNF32, RNF32-DT, RNF43, RNF6, ROPN1L, ROR2, RPL14, RPL19, RPL23, RPL36,
RPL36A, RPL36A-HNRNPH2, RPLP0P2, RPP38, RPRD1B, RPS11, RPS15A, RPS20, RPS27L, RPS3A, RPS6KC1, RPSA, RPUSD2, RREB1, RRM2B, RRP36, RSAD2, RSF1, RSL24D1, RSPH4A, RSPRY1, RTCA, RTKN2, RTL5, RUFY3,
RUNDC3B, RUSC1, RUSF1, RYBP, S100A3, SAE1, SAMD9L, SAP30BP, SAP30L, SAPCD2, SASS6, SCAMP1, SCAMP4, SCAMP5, SCAND3, SCAP, SCARNA2, SCARNA20, SCG5, SCRN3, SDF2, SDHAF3, SDHAF4, SDHC, SDR39U1,
SDR42E1, SDSL, SEC13, SEC62, SEC63, SELENOK, SELENOM, SEM1, SEMA4F, SEMA6C, SENP2, SENP5, SENP7, SEPTIN7P9, SERGEF, SERHL2, SERINC1, SERTAD3, SETDB1, SETDB2, SF3A2, SGCG, SGMS1, SGO2, SGSH,
SGSM1, SH3BGRL2, SH3BP1, SH3GL2, SH3PXD2B, SH3TC1, SHC1, SHKBP1, SIGMAR1, SIKE1, SIRAL1, SIRPA, SIRT2, SIRT5, SIVA1, SKA3, SLA2, SLAIN1, SLAMF8, SLAMF9, SLC12A9, SLC17A5, SLC18B1, SLC19A3, SLC22A4,
SLC25A1, SLC25A11, SLC25A12, SLC25A3, SLC25A32, SLC25A44, SLC25A53, SLC26A11, SLC2A6, SLC30A9, SLC35A2, SLC35A3, SLC35A4, SLC35A5, SLC35B2, SLC35B3, SLC35E4, SLC35H1, SLC38A11, SLC38A9, SLC39A9, SLC40A1, SLC41A3, SLC4A4, SLC5A6,
SLC60A2, SLC66A1, SLC66A1LP, SLC6A17, SLC6A6, SLC7A6OS, SLC9B1, SLCO4C1, SLEAR, SLFN13, SLIT3, SLITRK6, SLX9, SMAGP, SMC1A, SMC3, SMCHD1, SMG5, SMIM43, SMPD1, SMPD2, SMYD4, SNAPC1, SNAPIN, SNHG10,
SNHG11, SNHG6, SNRNP48, SNRPB2, SNRPD1, SNRPF, SNRPG, SNW1, SNX14, SNX16, SNX17, SNX18, SNX24, SNX30, SNX31, SNX32, SP110, SP140L, SP2, SP5, SPAG17, SPAG5, SPATA24, SPATA7, SPCS2,
SPECC1L, SPIN2B, SPINT2, SPMAP1, SPMIP10, SPMIP4, SPP1, SPRING1, SPRY3, SPTY2D1, SREBF2, SRP14, SRP68, SRP72, SRSF5, SRSF7, SSB, ST6GALNAC3, ST7-OT4, STAG3, STEAP4, STK11IP, STK17B, STK32A, STK38L,
STOX2, STX18, STX2, STXBP3, SUDS3, SUGP2, SULT1A1, SUMO2, SUPT20H, SUPT5H, SVOP, SYF2, SYNDIG1, SYS1-DBNDD2, SYT16, SZT2, TAC1, TADA2A, TAF1C, TAF2, TAF3, TAF6L, TAF7, TAF9B, TALDO1,
TAMM41, TASOR, TASP1, TBATA, TBC1D31, TBC1D4, TBC1D7, TBC1D9B, TBKBP1, TBL2, TBXA2R, TCAIM, TCF4, TCOF1, TDP1, TECPR1, TEF, TEP1, TERF1, TFEC, TGS1, THADA, THNSL2, THRB, THY1,
TIGAR, TIGD7, TIMM10B, TIMM13, TIMM17A, TIMM22, TIMM8B, TIPIN, TLE1, TLR2, TLR5, TM6SF1, TM9SF1, TMA7, TMCO1, TMCO6, TMED10, TMED2, TMED5, TMED8, TMED9, TMEM106A, TMEM106B, TMEM11, TMEM117,
TMEM120B, TMEM126A, TMEM143, TMEM14A, TMEM14B, TMEM156, TMEM169, TMEM185B, TMEM203, TMEM207, TMEM212, TMEM222, TMEM230, TMEM232, TMEM237, TMEM43, TMEM71, TMOD1, TMPRSS12, TMUB2, TMX3, TNFRSF11B, TNFRSF14, TNFRSF17, TNFSF18,
TOGARAM1, TOGARAM2, TOMM22, TOP2A, TOP3B, TOPBP1, TOR1A, TPD52, TPRA1, TRAIP, TRAPPC13, TRIAP1, TRIM32, TRIM35, TRIM4, TRIM45, TRIM55, TRIM56, TRIM59, TRIP4, TRMT61B, TRNT1, TRPC4AP, TRPC6, TRPM7,
TRUB1, TSG101, TSLIG2, TSLIG3A, TSN, TSPAN10, TSPAN12, TSR2, TTBK2, TTC1, TTC23L, TTC27, TTC29, TTC38, TTC7A, TTLL12, TTLL13, TTLL4, TTLL5, TTLL6, TUBA1A, TUBD1, TUBE1, TUBGCP4, TWF2,
TWSG1, TXK, TXNDC16, TYW1, U2AF1L4, UBA6-DT, UBAC1, UBC, UBE2B, UBE2D3, UBE2K, UBE2S, UBE4A, UBQLN2, UBR1, UBR4, UBXN1, UBXN8, UCP1, ULK1, ULK3, UMPS, UNC79, UQCC2, URB1-DT,
USE1, USP18, USP2, USP20, USP21, USP32, USP38, USP49, USP51, USP6NL, UTP20, UTP3, VAMP1, VAT1L, VBP1, VCF1, VCF2, VDAC3, VESTAR, VPS11, VPS16, VPS18, VPS25, VPS26A, VPS26C,
VPS29, VPS37C, VPS45, VPS50, VRK3, VTI1A, VTRNA2-1, VWA8, WASF2, WASH2P, WASHC2EP, WASHC3, WBP2NL, WDPCP, WDR17, WDR3, WDR54, WDR55, WDR73, WDR93, WDSUB1, WFDC10A, WHAMMP3, WWC2, XG,
XIRP1, XK, XPC, XPNPEP1, XRCC1, XRN2, XRRA1, XTBD1, YBEY, YEATS4, YIF1A, YIPF4, YIPF6, YPEL1, ZBED3, ZBED8, ZBED8L, ZBTB14, ZBTB39, ZBTB49, ZC2HC1A, ZC3H18, ZCCHC10, ZCCHC12, ZCCHC14,
ZCCHC24, ZCCHC7, ZDHHC1, ZDHHC3, ZDHHC6, ZER1, ZFP36L1, ZFP37, ZKSCAN1, ZKSCAN2, ZMAT1, ZMYM5, ZMYND10, ZNF106, ZNF12, ZNF121, ZNF135, ZNF14, ZNF140, ZNF142, ZNF169, ZNF177, ZNF180, ZNF182, ZNF189,
ZNF197, ZNF20, ZNF202, ZNF207, ZNF212, ZNF213, ZNF214, ZNF221, ZNF226, ZNF229, ZNF23, ZNF252P-AS1, ZNF257, ZNF26, ZNF264, ZNF266, ZNF273, ZNF283, ZNF300, ZNF300P1, ZNF304, ZNF317, ZNF32, ZNF324B, ZNF329,
ZNF354B, ZNF391, ZNF416, ZNF420, ZNF426, ZNF43, ZNF432, ZNF440, ZNF45, ZNF461, ZNF468, ZNF470, ZNF48, ZNF484, ZNF490, ZNF492, ZNF493, ZNF512, ZNF527, ZNF528, ZNF529, ZNF540, ZNF557, ZNF566, ZNF57,
ZNF571, ZNF578, ZNF579, ZNF582, ZNF584, ZNF586, ZNF587, ZNF600, ZNF614, ZNF615, ZNF620, ZNF622, ZNF630, ZNF644, ZNF658, ZNF660, ZNF670, ZNF670-ZNF695, ZNF674, ZNF677, ZNF684, ZNF701, ZNF709, ZNF75A, ZNF761,
ZNF763, ZNF765, ZNF772, ZNF773, ZNF774, ZNF780B, ZNF782, ZNF792, ZNF8, ZNF804A, ZNF808, ZNF815P, ZNF821, ZNF830, ZNF875, ZNRF2P1, ZNRF2P2, ZPR1, ZSCAN12, ZSCAN16, ZSCAN2, ZSCAN21, ZSWIM5, ZSWIM8, ZXDB
